Organism: Homo sapiens
Source: miEAA, GO Annotations indirect mature

microRNAs (218):
hsa-miR-545-3p, hsa-miR-433-5p, hsa-miR-149-3p, hsa-miR-4803, hsa-miR-1257, hsa-miR-505-5p, hsa-miR-199a-5p, hsa-miR-6883-5p, hsa-miR-519c-3p, hsa-miR-891a-3p, hsa-miR-4662a-5p, hsa-miR-4695-5p, hsa-miR-129-5p, hsa-miR-548s, hsa-miR-95-5p, hsa-miR-6865-3p, hsa-miR-4430, hsa-miR-4684-5p, hsa-miR-455-5p, hsa-miR-4689, hsa-miR-548aw, hsa-miR-6083, hsa-miR-4772-3p, hsa-miR-526b-3p, hsa-miR-7703,
hsa-miR-10a-5p, hsa-miR-7844-5p, hsa-miR-155-5p, hsa-miR-15b-5p, hsa-miR-337-3p, hsa-miR-3915, hsa-miR-548e-3p, hsa-miR-25-3p, hsa-miR-15a-5p, hsa-miR-483-5p, hsa-miR-32-5p, hsa-miR-1277-5p, hsa-miR-655-3p, hsa-miR-575, hsa-miR-641, hsa-miR-301a-5p, hsa-miR-5584-5p, hsa-miR-193b-5p, hsa-miR-3679-5p, hsa-miR-548az-3p, hsa-miR-519a-3p, hsa-miR-6733-5p, hsa-miR-6802-3p, hsa-miR-3135b, hsa-miR-548f-3p,
hsa-miR-21-5p, hsa-miR-4512, hsa-miR-744-3p, hsa-miR-192-5p, hsa-miR-4423-5p, hsa-miR-6875-3p, hsa-miR-548g-5p, hsa-miR-1297, hsa-miR-186-5p, hsa-miR-1976, hsa-miR-193a-5p, hsa-miR-5011-5p, hsa-miR-342-3p, hsa-miR-4786-5p, hsa-miR-4695-3p, hsa-miR-4524b-5p, hsa-miR-651-5p, hsa-let-7c-3p, hsa-miR-548aj-5p, hsa-miR-3115, hsa-miR-4659b-3p, hsa-miR-6513-3p, hsa-miR-5693, hsa-miR-124-3p, hsa-miR-3605-5p,
hsa-miR-215-5p, hsa-miR-5187-3p, hsa-miR-8066, hsa-miR-130b-5p, hsa-miR-646, hsa-miR-199b-5p, hsa-miR-624-3p, hsa-miR-1251-3p, hsa-miR-374c-5p, hsa-miR-454-3p, hsa-miR-3921, hsa-miR-4728-5p, hsa-miR-99a-5p, hsa-miR-1304-5p, hsa-miR-452-3p, hsa-miR-19a-3p, hsa-miR-410-3p, hsa-miR-424-5p, hsa-miR-5571-5p, hsa-miR-596, hsa-miR-6074, hsa-miR-4524a-5p, hsa-miR-4325, hsa-miR-548n, hsa-miR-4653-5p,
hsa-miR-8067, hsa-miR-1224-5p, hsa-miR-6832-5p, hsa-miR-3153, hsa-miR-6838-5p, hsa-miR-1249-5p, hsa-miR-6858-5p, hsa-miR-3666, hsa-miR-6776-3p, hsa-miR-6785-5p, hsa-miR-4262, hsa-miR-301a-3p, hsa-miR-519b-3p, hsa-miR-4304, hsa-miR-6858-3p, hsa-miR-1323, hsa-miR-10b-5p, hsa-miR-130a-3p, hsa-miR-6501-5p, hsa-miR-6504-3p, hsa-miR-5582-3p, hsa-miR-1284, hsa-miR-4676-5p, hsa-miR-363-3p, hsa-miR-106a-3p,
hsa-miR-6890-3p, hsa-miR-653-3p, hsa-miR-4272, hsa-miR-607, hsa-miR-146a-3p, hsa-miR-519d-3p, hsa-miR-1182, hsa-miR-26a-5p, hsa-miR-16-5p, hsa-miR-4680-3p, hsa-miR-5680, hsa-miR-548o-3p, hsa-miR-1305, hsa-miR-181b-5p, hsa-miR-4778-3p, hsa-miR-19b-3p, hsa-miR-20b-5p, hsa-miR-335-3p, hsa-miR-4284, hsa-miR-583, hsa-miR-548ar-3p, hsa-miR-1178-5p, hsa-miR-367-3p, hsa-miR-5585-5p, hsa-miR-7159-5p,
hsa-miR-301b-3p, hsa-miR-202-5p, hsa-miR-1303, hsa-miR-4295, hsa-miR-1227-3p, hsa-miR-3187-3p, hsa-miR-92a-3p, hsa-miR-4465, hsa-miR-885-3p, hsa-miR-4659a-3p, hsa-miR-6797-5p, hsa-miR-198, hsa-miR-301b-5p, hsa-miR-6508-5p, hsa-miR-17-5p, hsa-miR-6741-3p, hsa-miR-3617-5p, hsa-miR-1304-3p, hsa-miR-216b-3p, hsa-miR-548f-5p, hsa-miR-1468-3p, hsa-miR-4999-3p, hsa-miR-195-5p, hsa-miR-6739-5p, hsa-miR-629-3p,
hsa-miR-3620-3p, hsa-miR-106a-5p, hsa-miR-421, hsa-miR-26b-5p, hsa-miR-588, hsa-miR-4440, hsa-miR-130b-3p, hsa-miR-3652, hsa-miR-450b-5p, hsa-miR-497-5p, hsa-miR-92b-3p, hsa-miR-548a-3p, hsa-miR-548x-5p, hsa-miR-1185-5p, hsa-miR-1324, hsa-miR-6825-5p, hsa-miR-20a-5p, hsa-miR-4435, hsa-miR-503-5p, hsa-miR-548l, hsa-miR-4282, hsa-miR-3191-5p, hsa-miR-4797-5p, hsa-miR-106b-5p, hsa-miR-181a-5p,
hsa-miR-548at-5p, hsa-miR-1307-3p, hsa-miR-181c-5p, hsa-miR-221-5p, hsa-miR-4496, hsa-miR-8073, hsa-miR-190a-3p, hsa-miR-431-5p, hsa-miR-4427, hsa-miR-6868-5p, hsa-miR-181d-5p, hsa-miR-505-3p, hsa-miR-543, hsa-miR-4755-3p, hsa-miR-93-5p, hsa-miR-548p, hsa-miR-3613-3p, hsa-miR-3163

microRNA set: positive regulation of chemokine (C-C motif) ligand 5 production (GO:0071651)
